Relations of Homo sapiens SLC35B2 in curated interaction databases, through Pathway Commons

SLC35B2 interacts with AHSA1 (BioGRID) [PMID 35271311]; ANXA4 (BioGRID) [PMID 35271311]; AQP6 (IntAct/BioGRID) [PMID 32296183]; ASGR2 (IntAct/BioGRID) [PMID 32296183]; ATP13A3 (BioGRID) [PMID 33961781]; B3GAT1 (BioGRID) [PMID 34079125]; BSCL2 (IntAct/BioGRID) [PMID 26186194, 28514442, 33961781]; CACNG6 (BioGRID) [PMID 33961781]; CCDC117 (BioGRID) [PMID 35271311]; CD69 (IntAct/BioGRID) [PMID 32296183]; CDC37 (BioGRID) [PMID 35271311]; CDC42 (BioGRID) [PMID 31871319]; CLDN15 (IntAct/BioGRID) [PMID 32296183]; CLN3 (BioGRID) [PMID 23464991]; CLN6 (IntAct) [PMID 30177828]; CLTC (IntAct/BioGRID) [PMID 26496610]; CMKLR1 (BioGRID) [PMID 33961781]; CMTM5 (BioGRID) [PMID 33961781]; CREB3L1 (IntAct/BioGRID) [PMID 32296183]; CRELD1 (BioGRID) [PMID 33961781]; CYB5R3 (IntAct/BioGRID) [PMID 32296183]; EDEM2 (IntAct/BioGRID) [PMID 28514442, 33961781]; ERGIC3 (IntAct/BioGRID) [PMID 32296183]; FFAR1 (BioGRID) [PMID 33961781]; FPR2 (IntAct/BioGRID) [PMID 28514442, 33961781].
SLC35B2 interacts with GNAI2 (BioGRID) [PMID 26186194]; GOLM1 (IntAct/BioGRID) [PMID 32296183]; GPM6A (BioGRID) [PMID 26186194]; GPR182 (BioGRID) [PMID 33961781]; HSP90AA1 (BioGRID) [PMID 35271311]; HSP90AB1 (BioGRID) [PMID 35271311]; HSP90AB2P (BioGRID) [PMID 35271311]; HSP90AB4P (BioGRID) [PMID 35271311]; HSPA8 (BioGRID) [PMID 35271311]; HTR3C (IntAct/BioGRID) [PMID 26186194, 28514442, 33961781]; LMBR1L (BioGRID) [PMID 31073040]; LMNA (BioGRID) [PMID 24623722]; LPAR1 (BioGRID) [PMID 26186194, 33961781]; LRRC55 (BioGRID) [PMID 33961781]; LYPD3 (BioGRID) [PMID 26186194]; MCTS1 (IntAct) [PMID 17353931]; NRG1 (IntAct/BioGRID) [PMID 26186194, 28514442, 33961781]; OPRL1 (BioGRID) [PMID 33961781]; PBXIP1 (BioGRID) [PMID 33961781]; PDHA1 (BioGRID) [PMID 35271311]; RAC1 (BioGRID) [PMID 31871319]; RAMP3 (BioGRID) [PMID 33961781]; RHOA (BioGRID) [PMID 31871319]; RHOC (BioGRID) [PMID 31871319]; RHOD (BioGRID) [PMID 31871319].
SLC35B2 interacts with RHOF (BioGRID) [PMID 31871319]; RHOG (BioGRID) [PMID 31871319]; RHOH (BioGRID) [PMID 31871319]; RHOJ (BioGRID) [PMID 31871319]; RHOU (BioGRID) [PMID 31871319]; RND2 (BioGRID) [PMID 31871319]; RNF170 (IntAct/BioGRID) [PMID 32296183]; RPN2 (BioGRID) [PMID 36168628]; SCN3B (IntAct/BioGRID) [PMID 28514442, 33961781]; SHISAL1 (IntAct/BioGRID) [PMID 32296183]; SLC15A1 (IntAct/BioGRID) [PMID 28514442, 33961781]; SLC18A2 (BioGRID) [PMID 33961781]; SLC22A4 (BioGRID) [PMID 33961781]; SLC22A9 (IntAct/BioGRID) [PMID 28514442, 33961781]; SLC24A3 (BioGRID) [PMID 33961781]; SLC2A9 (BioGRID) [PMID 33961781]; SLC39A12 (IntAct/BioGRID) [PMID 28514442, 33961781]; SLC39A4 (IntAct/BioGRID) [PMID 26186194, 28514442, 33961781]; SLC39A5 (IntAct/BioGRID) [PMID 28514442, 33961781]; SLC7A1 (IntAct/BioGRID) [PMID 28514442, 33961781]; SLC7A14 (BioGRID) [PMID 33961781]; SPPL2B (IntAct/BioGRID) [PMID 28514442, 33961781]; STIP1 (BioGRID) [PMID 35271311]; STOM (BioGRID) [PMID 35271311]; SYP (IntAct/BioGRID) [PMID 28514442, 33961781].
SLC35B2 interacts with TEX29 (IntAct/BioGRID) [PMID 32296183]; TGOLN2 (BioGRID) [PMID 35696571]; TMEM237 (IntAct/BioGRID) [PMID 32296183]; TMEM248 (IntAct/BioGRID) [PMID 32296183]; TOMM22 (IntAct/BioGRID) [PMID 28514442, 33961781]; TP53 (BioGRID) [PMID 32807901]; TRIM67 (BioGRID) [PMID 36215168]; TSPAN15 (BioGRID) [PMID 33961781]; TYROBP (BioGRID) [PMID 33961781]; YIPF3 (IntAct/BioGRID) [PMID 28514442, 33961781]; ZRANB1 (BioGRID) [PMID 35944360].